Organism: Mus musculus
Source: DIANA-TarBase v9

Targets supported by HITS-CLIP (5):
- Dot1l (DOT1 like histone lysine methyltransferase)
- Fbxw7 (F-box and WD-40 domain protein 7)
- H4c14 (H4 clustered histone 14)
- Lars2 (leucyl-tRNA synthetase, mitochondrial)
- Luc7l3 (LUC7-like 3 (S. cerevisiae))

microRNA: mmu-miR-3106-3p
